Organism: Mus musculus
Source: Gene Ontology annotations
Aspect: molecular function
Evidence codes: EXP inferred from experiment; IEA electronic annotation; ISO sequence orthology; ISS sequence or structural similarity

Genes annotated directly (2):
- Enpp3 (ectonucleotide pyrophosphatase/phosphodiesterase 3): enables, ISS; IEA; ISO
- Enpp1 (ectonucleotide pyrophosphatase/phosphodiesterase 1): enables, EXP PMID:23027977; IEA

GO term: GTP diphosphatase activity
Catalysis of the reaction: GTP + H2O = GMP + H+ + diphosphate.
Identifier: GO:0036219
Synonyms: GTP diphosphohydrolase (diphosphate-forming); guanosine 5'-triphosphate pyrophosphohydrolase; GTP diphosphohydrolase activity; GTP pyrophosphatase activity
Parent terms: is a nucleoside triphosphate diphosphatase activity
